Organism: Bos taurus
Source: Gene Ontology annotations
Aspect: molecular function
Evidence codes: IDA direct assay; IEA electronic annotation; ISS sequence or structural similarity

Genes annotated directly (3):
- FBXW7 (F-box and WD repeat domain containing 7): enables, ISS; IEA
- NEDD4 (NEDD4 E3 ubiquitin protein ligase): enables, IEA
- YWHAE (tyrosine 3-monooxygenase/tryptophan 5-monooxygenase activation protein epsilon): enables, IDA PMID:7931346

GO term: phosphothreonine residue binding
Binding to a phosphorylated threonine residue within a protein.
Identifier: GO:0050816
Parent terms: is a protein phosphorylated amino acid binding
